microRNA set: Sgpp2
Species: Mus musculus
Database: miEAA, miRTarBase mature

microRNAs (9):
- mmu-miR-5101
- mmu-miR-3064-5p
- mmu-miR-3085-3p
- mmu-miR-129-1-3p
- mmu-miR-1896
- mmu-miR-335-3p
- mmu-miR-3087-3p
- mmu-miR-3470b
- mmu-miR-129-2-3p
